ABplaapa
Caenorhabditis elegans, Alliance of Genome Resources curated wild-type expression

embryonic cell

Identifier: WBbt:0006619
Parent terms: is a embryonic cell

Genes expressed here (5):
- ten-1 (EGF-like domain-containing protein;Teneurin-1;Tox-GHH domain-containing protein): (Nematoda Life Stage, in situ reporter) PMID:15936327
- pes-1 (Forkhead box protein pes-1): (Nematoda Life Stage, in situ reporter) PMID:8162851
- egl-18 (Putative transcription factor egl-18): (Nematoda Life Stage, in situ reporter) PMID:11532911
- elt-6 (Transcription factor elt-6): (Nematoda Life Stage, in situ reporter) PMID:11532911
- hlh-2 (Helix-loop-helix protein hlh-2): (Nematoda Life Stage, immunohistochemistry) PMID:9187144
